# dipeptide repeat protein toxicity suppressed

Organism: Caenorhabditis elegans
Source: WormBase phenotype annotations

Normally toxic dipeptide repeat proteins appear to be less toxic to animals, compared to control animals.

Genes whose perturbation gives this phenotype (1):
- dss-1 (putative 26S proteasome complex subunit dss-1): (RNAi) WBPaper00059748

Identifier: WBPhenotype:0002605
Parent terms: is a dipeptide repeat protein toxicity abnormal
